long QT syndrome 9
Caenorhabditis elegans, Alliance of Genome Resources disease annotations

A long QT syndrome that has material basis in mutation of the CAV3 gene on chromosome 3p25.3.

Identifier: DOID:0110650
Synonyms: Long Qt Syndrome 2-9; LQT9
Parent terms: is a autosomal dominant disease; is a digenic disease; is a long QT syndrome
Evidence codes: IEA electronic annotation

Associated genes (1):
- cav-1 (Caveolin;Caveolin-1): implicated via orthology, IEA based on CAV3 (Hsa)
